microRNA set: AUACCUC
Species: Homo sapiens
Database: miEAA, miRBase Seed family mature

microRNAs (1):
hsa-miR-875-5p
